Organism: Canis lupus familiaris
Source: Gene Ontology annotations
Aspect: biological process
Evidence codes: IBA biological aspect of ancestor; IEA electronic annotation

Genes annotated directly: involved in, IEA (23):
- ARL13B (ADP ribosylation factor like GTPase 13B)
- CC2D2A (coiled-coil and C2 domain containing 2A)
- CDON (cell adhesion associated, oncogene regulated)
- CHRD (chordin)
- DISP1 (dispatched RND transporter family member 1)
- DYRK2 (dual specificity tyrosine phosphorylation regulated kinase 2)
- EVC (EvC ciliary complex subunit 1)
- EVC2 (EvC ciliary complex subunit 2)
- GLI1 (GLI family zinc finger 1)
- HIPK1 (homeodomain interacting protein kinase 1)
- IFT172 (intraflagellar transport 172)
- IFT27 (intraflagellar transport 27)
- IFT56 (intraflagellar transport 56)
- KIAA0586 (KIAA0586)
- MAP3K10 (mitogen-activated protein kinase kinase kinase 10)
- NOG (noggin)
- PKD2L1 (polycystin 2 like 1, transient receptor potential cation channel)
- PTCHD1 (patched domain containing 1)
- SHH (sonic hedgehog signaling molecule)
- TMEM17 (transmembrane protein 17)
- TMEM231 (transmembrane protein 231)
- TTBK2 (tau tubulin kinase 2)
- ULK3 (unc-51 like kinase 3)

Genes annotated directly: involved in, IBA; IEA (11):
- GPC2 (glypican 2)
- GLI2 (GLI family zinc finger 2)
- IHH (Indian hedgehog signaling molecule)
- TCTN3 (tectonic family member 3)
- DHH (desert hedgehog signaling molecule)
- HIPK2 (homeodomain interacting protein kinase 2)
- SMO (smoothened, frizzled class receptor)
- DISP2 (dispatched RND transporter family member 2)
- STIL (STIL centriolar assembly protein)
- GLI3 (GLI family zinc finger 3)
- STK36 (serine/threonine kinase 36)

Genes annotated directly: involved in, IBA (5):
IFT25, MGRN1, SCUBE1, SCUBE2, SCUBE3

GO term: smoothened signaling pathway
The series of molecular signals generated as a consequence of activation of the transmembrane protein Smoothened.
Identifier: GO:0007224
Synonyms: hedgehog signaling pathway; smoothened signalling pathway
Parent terms: is a cell surface receptor signaling pathway
